Organism: Homo sapiens
Source: ChEA3 tissue library, muscle
Content: genes co-expressed with the factor in samples of this tissue

Co-expressed genes (300):
C11orf71, NRL, MYL2, ZMYND12, FAM50B, MESP1, CNBD2, FBXO6, FITM1, LIN7B, ACADS, MB, MAF1, HSD17B8, IL17D, MRPS24, PHYH, DBNDD2, FXYD1, DUSP28, FASTK, UBE2QL1, FAM89B, COQ2, DUSP26,
SNAPIN, EIF4EBP3, ZNF524, LYRM9, HADH, ZNF853, YIPF7, ALKBH7, GYG1, ST3GAL3, NATD1, CPTP, PRSS56, NLRX1, SIRT3, PLAAT1, LDHD, STBD1, RILP, NIPSNAP3B, MARCHF2, ALDH2, NGRN, GAMT, TWF2,
TSPAN7, CLYBL, SCN2B, TMEM143, DHPS, FAM220A, ALDH4A1, CRAT, PDCD2L, CACNG6, DVL1, COQ6, ZNF511, ASB12, DUSP13B, MRPL38, IMPA2, LRRC20, FECH, DECR2, DEXI, UBL7, USF2, MACROD1, LSM10,
TMEM52, ENDOG, MRPL16, C22orf39, PRADC1, DNASE1L1, CYC1, IDI2, TMEM203, ANKRD23, COQ3, ATPAF1, COX6A2, ARX, UPK3A, LSMEM1, RPP25L, HJV, LTAP1, PPP1R1A, SLC25A11, UBAC1, PREB, SPSB3, PXMP2,
BCKDHA, HIBADH, DUSP29, SMDT1, SHISA4, ECH1, NMNAT3, ST6GALNAC2, RAMP1, PRPH2, TAL2, SMCO1, SNRNP25, ZNF784, MAOB, BAG1, NDUFS3, SCN1B, ECHS1, SLC25A20, RP11-178C3.1, NUDT8, TMEM38A, ADI1, CDNF,
LDAF1, UBL4A, EMC6, HEBP2, FOXO4, BTBD6, ARAF, DDO, THAP11, TEF, PLPP7, C3orf18, HADHB, UQCRFS1, ORAI1, FAM78B, NDUFB10, KBTBD4, SURF1, NIPSNAP2, HCFC1R1, COQ9, CUTC, SNX20, DCXR,
UBE2D4, TMEM11, PEX5, KCTD2, MRPS18B, FBXW5, TMOD4, C19orf47, PNPLA4, QDPR, SDHB, NKAIN1, ACYP2, MRPL34, LMO1, ESRRA, ASB13, BCL7B, CHCHD4, RP11-451G4.2, CBX7, PEBP1, CHRNA10, TRIM50, MSRB1,
ABCC12, TM6SF1, GPT2, ECHDC3, AC007325.4, PAM16, CRYAB, RPUSD4, TCAP, ACHE, C15orf61, SLC2A4RG, HCCS, EPM2A, KEAP1, CACNG1, PLPBP, ATG4D, CTDNEP1, VPS4A, NDUFB7, SAMM50, ABHD14A, DYNLL2, TACO1,
POLR2J, BORCS6, EIF4E3, ARL2, XTBD1, RTN2, GTPBP6, RSAD1, FUNDC2, AKAP7, GOT2, NFS1, MRPS7, ILRUN, CPT1B, ACSS1, ZNF358, MRPL58, PTGES3L, AIMP2, POPDC3, LYSMD2, S100A1, STARD10, SDHD,
MECR, IPO13, PPM1J, MYOZ1, SPATA2, ECSIT, HSPB6, COX10, PMF1, MAMSTR, TRPT1, PLEKHF1, LIPT2, OSBPL1A, SH2B2, RWDD2B, SIRT4, ACAT1, MTFR1L, ACADVL, ENSA, MTLN, DMTN, DHRS7C, ATP6V1E2,
SLC25A42, PIP4K2B, ATP23, ALDH5A1, ISCU, ATP5F1D, PRKAG1, SGCG, AKTIP, NHLRC1, SRRD, COQ10A, NDUFB11, PGP, PTGES2, RNF128, COA8, HSPB2, MYADML2, VDAC3, MRPL14, NDUFAB1, MAP2K7, POLR3GL, PEBP4,
EEF1A2, POU6F1, TUSC2, OXA1L, ATPAF2, C19orf12, LINGO4, ACOT1, SUCLA2, AP3S2, COX5A, SEMA4D, MOB2, KBTBD13, MAP3K10, PDHX, FXN, C16orf86, HDAC11, NDUFS2, MIF4GD, KRT8P12, SDR39U1, UCKL1, CNNM4

Transcription factor: ZNF541 (zinc finger protein 541)
